Organism: Caenorhabditis elegans
Source: WormEnrichr library GO Biological Process 2018
Set type: genes annotated to a Gene Ontology biological process

Genes (11):
- rps-14 (Small ribosomal subunit protein uS11)
- rps-15 (Small ribosomal subunit protein uS19)
- rps-19 (Small ribosomal subunit protein eS19)
- rps-27 (Small ribosomal subunit protein eS27)
- ZC434.4 (Ribosomal RNA-processing protein 7 homolog)
- mrps-11 (Ribosomal protein S11)
- rps-5 (Small ribosomal subunit protein uS7)
- rps-10 (Plectin/eS10 N-terminal domain-containing protein)
- mrps-7 (Small ribosomal subunit protein uS7m)
- rpsa-1 (Small ribosomal subunit protein uS2)
- rps-28 (Small ribosomal subunit protein eS28)

Gene list: ribosomal small subunit assembly (GO:0000028)
